dyrk3
Homo sapiens, Harmonizome dataset GeneRIF Biological Term Annotations

dual-specificity tyrosine-(Y)-phosphorylation regulated kinase 3. This gene product belongs to the DYRK family of dual-specificity protein kinases that catalyze autophosphorylation on serine/threonine and tyrosine residues. The members of this family share structural similarity, however, differ in their substrate specificity, suggesting their involvement in different cellular functions. The encoded protein has been shown to autophosphorylate on tyrosine residue and catalyze phosphorylation of histones H3 and H2B in vitro. Alternatively spliced transcript variants encoding different isoforms have been identified. [provided by RefSeq, Jul 2008] (NCBI Entrez Gene Database, 8444)

Set type: biological term
Association: gene-biological term associations from literature-supported statements describing functions of genes
Measurement: association by literature curation

Genes (3):
DYRK1A DYRK3 SIRT1
